aryldialkylphosphatase activity
Gallus gallus, Gene Ontology annotations

Catalysis of the reaction: aryl dialkyl phosphate + H2O = dialkyl phosphate + an aryl alcohol.

Identifier: GO:0004063
Synonyms: aryltriphosphate dialkylphosphohydrolase activity
Parent terms: is a phosphoric triester hydrolase activity
Aspect: molecular function
Evidence codes: IEA electronic annotation

Genes annotated directly (1):
- PON1 (paraoxonase 1): enables, IEA
